Keratitis
Homo sapiens, Enrichr library Jensen DISEASES

Set type: genes associated with a disease
Resource: http://diseases.jensenlab.org/

Genes (39):
RNGTT, THBS2, TNF, TLR2, CCL3, EMC1, KDR, JDP2, GJB6, IL10, CLEC7A, TLR4, CD4, MPO, VEGFA, 18S, KRT3, CD8A, VEGFC, DEFB4A, GDI1, FGF2, IL6, CXCL1, FBXO7,
SMOX, FAM20C, GJB2, ICAM1, SERPINF1, ZNF692, TAT, LYVE1, FLT4, DHX9, MYD88, ACKR1, THBS1, FLT1
